Gene set: PCF11
Species: Homo sapiens
Database: Harmonizome dataset Pathway Commons Protein-Protein Interactions
Description: PCF11 cleavage and polyadenylation factor subunit.  (NCBI Entrez Gene Database, 51585)
Link: http://www.ncbi.nlm.nih.gov/gene/51585
Set type: interacting protein
Association: protein-protein associations from low-throughput or high-throughput protein-protein interaction data
Measurement: association by data aggregation

Genes (548):
ABCF1, ABCF3, ACIN1, ACTB, ACTL6A, ACTR1A, ACTR2, ADNP, AFG2A, AFG2B, AHNAK, ALYREF, ANAPC1, ANLN, ANXA7, AP1B1, AP3B1, APBB1IP, API5, AQR, ARAP1, ARCN1, ARF4, ARF5, ARFGEF2,
ARHGEF1, ARHGEF2, ARID1A, ATM, ATR, ATRX, AURKA, AURKB, BABAM1, BAZ1A, BCAS2, BCL7C, BCLAF1, BLM, BRD8, BRIX1, BTAF1, BUB1, BUB1B, BUB3, BZW1, BZW2, CAND1, CAPG, CAPRIN1,
CAPZA1, CCNB1, CCNT1, CCT2, CCT3, CCT4, CCT5, CCT6A, CCT7, CCT8, CDC16, CDC23, CDC27, CDC5L, CDC73, CDK1, CDK12, CDK3, CDK9, CDKN2AIP, CHD1L, CHD3, CHD4, CHD7, CHD8,
CHEK1, CHERP, CKAP5, CLP1, CNOT1, COPA, COPB1, COPB2, COPG1, COPG2, COPS3, COPS5, COPS6, CPNE3, CPSF1, CPSF2, CPSF3, CPSF4, CPSF6, CPSF7, CSE1L, CSK, CSTF3, CTNNA1, CTTN,
CUL1, DCTN1, DCTN2, DDX1, DDX17, DDX19A, DDX19B, DDX21, DDX23, DDX39A, DDX39B, DDX3X, DDX41, DDX42, DDX46, DDX5, DEPDC7, DHX15, DHX8, DHX9, DIAPH1, DIAPH3, DIDO1, DMAP1, DNAJA1,
DNAJC13, DNM1L, DNM2, DOCK1, DOCK2, DPF2, DRG1, DSP, DYNC1H1, DYNC1LI2, EBNA1BP2, EEF1A1, EEFSEC, EFTUD2, EHD1, EHD4, EIF2S1, EIF2S2, EIF2S3, EIF3E, EIF3G, EIF3H, EIF3I, EIF3L, EIF4A1,
EIF4A3, EIF4G2, EIF5B, ELAVL1, ENAH, EPPK1, EPS8L2, ETF1, ETV6, EXOC1, EXOC2, EXOC3, EXOC4, EXOC5, EXOC7, EXOSC10, EXOSC6, FANCI, FASN, FEN1, FERMT1, FHOD1, FIP1L1, FUBP1, FUS,
FYTTD1, G3BP2, GATAD2A, GATAD2B, GCN1, GEMIN4, GNA14, GSDME, GSPT1, GTF2I, GTF3C1, GTF3C2, GTF3C3, GTF3C4, GTPBP4, GULP1, HBS1L, HDAC1, HDAC2, HDLBP, HELLS, HIP1R, HIRA, HLTF, HNRNPA0,
HNRNPA1, HNRNPA2B1, HNRNPA3, HNRNPAB, HNRNPC, HNRNPD, HNRNPF, HNRNPH1, HNRNPK, HNRNPM, HNRNPR, HNRNPU, HSP90AA1, HSP90AB1, HSP90B1, HSPA12A, HSPA5, HSPA8, HSPB1, HSPD1, HTATSF1, IK, ILF2, ILF3, ILK,
INTS1, INTS12, INTS13, INTS3, IPO5, IPO9, IQGAP1, KDM1A, KHDRBS1, KIF11, KIF21A, KIF27, KIF2C, KIF4A, KIFBP, KMT2D, KPNA1, KPNA2, KPNB1, KTI12, LDLRAP1, LIMS1, LMNA, LRRC40, LRRC47,
LRWD1, LUC7L2, MAD1L1, MAGED2, MAP2K2, MAP2K3, MAP2K7, MATR3, MAX, MBD3, MDN1, MED4, METTL13, MLH1, MLKL, MORF4L1, MORF4L2, MRE11, MSH2, MSH6, MTA2, MVP, MYC, MYH9, MYO15B,
NACC1, NBN, NCAPD2, NCAPG, NCAPH, NCOR1, NCOR2, NDC80, NELFB, NELFCD, NFIC, NIBAN2, NIPBL, NOLC1, NONO, NR2C2, NR2F2, NR2F6, NSD2, NSF, NSUN5, NUCLEOLIN, NUDC, NUDT21, NUF2,
NUP153, NUP155, NUP37, OLA1, ORC2, ORC3, OXSR1, PABPC1, PABPN1, PAK1, PAK4, PARP4, PARVA, PARVB, PAXIP1, PBRM1, PCBP2, PDCD6IP, PDLIM7, PELP1, PFKM, PFKP, PHGDH, PICALM, PIK3R4,
PKN2, PKP3, PLCB1, PLEC, PLK1, PLRG1, PNN, POGZ, POLD1, POLE, POLR1C, POLR2A, POLR2E, PPP1CA, PPP2R1A, PPP2R1B, PRKAG1, PRKDC, PRPF19, PRPF40A, PRPF6, PRPF8, PSMC1, PSMC2, PSMC3,
PSMC4, PSMC5, PSMC6, PSMD1, PSMD11, PSMD12, PSMD13, PSMD2, PSMD3, PTBP1, PUF60, PUM2, PURA, PWP1, RACGAP1, RAD18, RAD21, RAD50, RAE1, RALY, RANBP2, RANGAP1, RBBP5, RBBP7, RBM10,
RBM14, RBM15, RBM17, RBM39, RBM4, RBM45, RBMX, RCOR1, RFC2, RFC3, RFC4, RFC5, RIF1, RING1, RIOK1, RNF2, ROCK2, RPA1, RPA2, RPA3, RPL12, RPL13, RPL19, RPL22, RPL23A,
RPL3, RPL31, RPL36, RPL4, RPL7A, RPL8, RPLP0, RPS14, RPS18, RPS19, RPS25, RPS3, RPS6KA4, RPS6KB2, RTCB, RUVBL1, RUVBL2, SART1, SCYL2, SEC23B, SEC31B, SEH1L, SEPTIN7, SEPTIN9, SETX,
SF3A1, SF3A3, SF3B1, SF3B2, SF3B3, SF3B4, SFPQ, SHOC2, SHROOM3, SMARCA2, SMARCA5, SMARCAD1, SMARCB1, SMARCC1, SMARCC2, SMARCD1, SMARCE1, SMC1A, SMC2, SMC3, SMC4, SMCHD1, SMN2, SND1, SNRNP200,
SNRNP40, SNRNP70, SNRPB2, SNRPD3, SNUPN, SNW1, SPTAN1, SPTBN1, SQSTM1, SRP19, SRP54, SRP68, SRP72, SRRM1, SRRM2, SRSF1, SRSF11, SRSF2, SRSF3, SRSF5, SRSF6, SRSF7, SSB, STAG1, SUGT1,
SUMO2, SUPV3L1, SYMPK, SYNCRIP, TAF1, TAF12, TAF9, TAOK1, TARDBP, TBL1XR1, TCP1, THOC1, THOC2, THRAP3, TIAL1, TJP1, TLN1, TMPO, TOX4, TRAP1, TRIM28, TRIP12, TRIP13, TRUB1, TSEN15,
TSEN2, TSEN54, TSG101, TTK, TUBA3E, TUBA4A, TUBB, TUBB1, TUBB3, TUBB4B, TUBG1, TUBGCP2, TUBGCP3, TUFM, TWF1, TXNDC9, U2AF1, U2AF2, U2SURP, UBA5, UBC, UBE2M, UBE2N, UBE2Q1, UBL4A,
UCHL5, UNC45A, UPF1, UPF2, USP39, USP48, VASP, VIM, VPS33B, VRK1, WAPL, WDR18, WDR33, WDR5, WIZ, XPO6, XRCC6, XRN2, YBX3, YTHDC2, YY1, ZNF326, ZNF638
